LTA4H (Homo sapiens): relations recorded in curated interaction databases

LTA4H interacts with AGR2 (BioGRID) [PMID 30575818]; ALDOA (BioGRID) [PMID 26344197]; ARHGAP24 (BioGRID) [PMID 36168627]; ARMC5 (BioGRID) [PMID 35687106]; ARPC3 (IntAct/HPRD) [PMID 16169070]; BAP1 (BioGRID) [PMID 35446349]; BRD4 (BioGRID) [PMID 32416067]; CDKN2A (IntAct) [PMID 34591642]; CIAO1 (IntAct/BioGRID) [PMID 24981860]; COPB2 (BioGRID) [PMID 35271311]; DDA1 (IntAct/BioGRID) [PMID 20562859]; ELAVL1 (BioGRID) [PMID 19322201]; ENOSF1 (BioGRID) [PMID 35831314]; FBXO32 (BioGRID) [PMID 33462405]; FKBP2 (BioGRID) [PMID 26344197]; FSCN1 (BioGRID) [PMID 31298480]; GALK2 (BioGRID) [PMID 26344197]; GH1 (IntAct/BioGRID) [PMID 17353931]; GSK3B (BioGRID) [PMID 30711629]; HDAC5 (BioGRID) [PMID 21081666]; HLA-B (IntAct) [PMID 17353931]; HLA-C (IntAct) [PMID 17353931]; HNF4A (BIND) [PMID 14988562]; HSPA8 (BioGRID) [PMID 32687490]; HTRA4 (IntAct/BioGRID) [PMID 31470122].
LTA4H interacts with IDH1 (BioGRID) [PMID 26344197]; IKBKE (IntAct) [PMID 17353931]; LRRK2 (IntAct) [PMID 31046837]; MAX (BIND) [PMID 12808131]; MCC (IntAct/BioGRID) [PMID 17353931]; MYC (BIND) [PMID 12808131]; NAA40 (BioGRID) [PMID 33916271]; NAPRT (BioGRID) [PMID 26344197]; NHLRC2 (BioGRID) [PMID 30397336]; NTRK1 (BioGRID) [PMID 25921289]; PGM1 (BioGRID) [PMID 26344197]; PRKD1 (IntAct/BioGRID) [PMID 31980649]; PRKN (BioGRID) [PMID 35256949, 35509820]; PRPF4 (BioGRID) [PMID 26344197]; RBM39 (BioGRID) [PMID 28302793]; RIGI (BioGRID) [PMID 32513696]; RIOK1 (BioGRID) [PMID 21081503]; RNF123 (BioGRID) [PMID 29676528]; SAR1B (BioGRID) [PMID 35271311]; SIRT1 (BioGRID) [PMID 22939629]; SIRT7 (BioGRID) [PMID 22586326]; SPR (BioGRID) [PMID 26344197]; TAGLN2 (BioGRID) [PMID 26344197]; TENT5C (BioGRID) [PMID 32963011]; TINF2 (IntAct/BioGRID) [PMID 21044950].
LTA4H interacts with TMEM62 (IntAct/BioGRID/HPRD) [PMID 16169070]; TRAP1 (BioGRID) [PMID 26344197]; TRIM67 (BioGRID) [PMID 36215168]; UBA5 (IntAct/BioGRID) [PMID 20562859]; UQCRFS1 (BioGRID) [PMID 24981860]; ZDHHC5 (IntAct) [PMID 31402609]; ZNF593 (BioGRID) [PMID 22939629].